Set: Hematopoietic PBMC BTO:0001008 81719202114 replicate01-1
Species: Homo sapiens
Database: Enrichr library ProteomicsDB 2020
Set type: proteins with high abundance in a cell line or tissue by mass spectrometry
Resource: https://www.proteomicsdb.org/

Genes (503):
SIK2, MTCH1, AP2S1, PDE5A, CTSG, HDHD2, SLC25A15, RBM15B, HECTD3, VCL, STARD13, GTPBP2, RAB3C, TTR, OGFOD2, PRAF2, PLBD1, EMILIN1, NENF, ATP5IF1, BPGM, MAP3K5, RHOA, MAPK14, SNCA,
RTN2, GRAP2, HABP2, PPIE, GALT, CRIP1, SNRPB, SIRPA, PPM1A, IQGAP2, MOB2, LMNB2, HAUS4, PADI2, CD226, PPIL3, CD40LG, AHDC1, PSTPIP2, BIN1, ADAT1, CYTH1, MIF4GD, TYMP, TRAF3IP3,
AIF1, GDI1, FCN1, TBX3, PDLIM2, KIAA0513, LRP8, TMEM109, WDR13, RAB27B, CMTM5, LEF1, CYTH2, PDGFC, GLTP, COTL1, VPS13A, PTPRJ, GNAZ, DERL2, IL16, VNN2, SH3BGRL3, NDUFS7, CASZ1,
TLN1, VWF, ANKS1A, ILK, FAAP100, DAPP1, TRERF1, HCLS1, ARAP1, VAMP2, GSR, LYZ, PTP4A2, GP1BB, PTPN18, CEBPB, NEXN, GMFG, PDGFA, DPYD, C19orf53, PITPNM2, SMG8, HBD, ARHGEF1,
FLOT2, S100A8, SYK, KCTD12, PF4V1, ARHGAP39, CFB, ITGA2B, ITGAM, AK1, SPTA1, ITGB2, LY6G6F, HBB, PACSIN2, TNFSF13B, CCDC90B, CSPP1, STK11IP, SKAP2, WDR37, PRKCQ, CTBS, PPP1R14A, CCL5,
INIP, KRT75, HP, CAPZB, ARL8A, TUBB1, BCL7C, TRMT2B, VASP, GRK6, RP2, TTC39B, NID2, ARHGEF18, SACM1L, NEDD8, F5, LTBP1, SNX14, CCDC22, APOA1, SOD1, NRGN, TMED2, TSPAN14,
ACSF3, EPHX2, JAK3, FAM174A, POLR1D, SH3GLB2, CHM, RAB11FIP3, TPM4, GRB2, GUSB, HDDC3, UBR2, FTL, TMOD3, RASGRP2, SRGN, TBXAS1, RAB1A, CARD16, ALOX12, SEPTIN2, F13A1, CD3D, FCER1G,
CD247, DECR1, PDK1, AMBP, ATP5F1D, RGS18, STXBP2, TAGLN3, SENP6, UNC13D, ETFDH, CCS, CTDSP1, RPS6KA3, NDUFS5, EIF4E3, SLC30A7, GCHFR, TBC1D10B, CD9, SBF1, CAP1, NUMBL, KDM6A, BCAP31,
MEAF6, MTMR12, CAMP, SMTN, NAPRT, PURB, TSTD1, TPM3, S100A4, SAMHD1, SLC2A3, RAB6B, PRKCA, ACTR3, MANSC1, RABGEF1, BCOR, AUH, TPST2, SELENOH, CDA, KALRN, UBXN4, RETN, VTN,
MECP2, ENGASE, MYO18A, SEPTIN7, ATP2C1, SEPTIN6, CD3E, ITGA2, TPCN1, GSN, GNLY, NR2C2, PDIA5, S100A12, MFSD1, CEACAM8, ARHGAP18, MOB4, H3-3B, PIP4K2A, BST1, SH3BGRL2, MNDA, GP1BA, EHD1,
LATS1, PHF21A, FKBP5, EXOC3L2, SPTB, NDEL1, FBXO11, CDK3, AKT2, CNPY3, MANF, CORO1A, CA1, SYTL4, RAB44, LRRFIP2, PEPD, LIMD2, ALDH16A1, EHD3, UBA7, EFNB1, POLI, USH1C, PRKCB,
ST3GAL6, PSMD9, BTN3A3, THBS1, PADI4, LRRC57, S100A9, TRIM58, RAP1B, SLC27A4, SDR39U1, GNAQ, RAB37, FGD3, PRKACB, IGHG4, IMPA1, TUBA4A, STK4, ADD1, LCN2, DMTN, CHMP6, ANGPT1, PPM1F,
CYLD, NCKIPSD, VWA5A, OPA1, TOM1L2, VKORC1, CALCOCO1, PPP1R3E, FKBP2, PRKAR2A, SERPINA1, CALD1, CHMP1B, TIMP1, COX6B1, OSBPL2, RHOH, PTPN7, TGFB1, SLC4A1, PYCARD, LHPP, CLDN5, GUCY1B1, MND1,
FGB, CD7, FGG, CAMK1, TOR1A, STK38, SEPTIN5, TNRC18, FAM107B, FHL1, ORAI1, NEK7, DENND2D, HK1, MASTL, ELANE, MAPRE2, GZMA, CD4, H1-10, CLEC1B, REST, TREML1, ZBTB2, ARHGAP25,
SERPINB8, LGALSL, FERMT3, CHKB, PDE3A, HMGN4, PCDHB16, FLNA, SULT1A1, HCK, GZMM, GTF2IRD1, GRN, AIG1, PTGS1, SRC, EPB41, ESAM, TUBA8, GZMH, PLXNA4, C4orf36, ARRB1, MGAT1, MYH9,
MGLL, AK2, TWF2, GNA13, YWHAH, MYLK, PLEK, BIN2, CASS4, ANKMY2, LYN, SS18L1, SUN2, USP40, MASP2, EPC1, BARD1, TIPE2, ATP2A3, PLAT, SERPINB10, CPPED1, DYRK1A, RGS10, HEBP1,
PARVB, LMTK2, PPP1R9B, SNTB1, PHKA2, LARP6, SELENOP, RGL2, GMFB, REXO2, TNRC6C, LTF, GLOD4, GSKIP, TMBIM1, GIT1, GIMAP4, GABARAP, TOR1AIP1, GRK5, HK3, GLIPR2, PCSK6, RAP2B, DYSF,
TNFSF13, ITGAL, CD151, MSN, TIPE1, PPBP, PTPN6, MYL9, ITGB8, RHOF, SKAP1, ARRB2, CYBA, HMGN2, VPS52, MMRN1, PHF12, PYHIN1, TF, LMBRD1, ENDOD1, SREBF2, NOMO1, PCYOX1L, WDR1,
LRTM3, LYST, TTC21B, RHEB, MMP9, HPSE, PLA2G4A, COX7A2L, TBC1D10C, AKR7A2, AFAP1, LCK, ALB, PDCD10, CASP8, GNG11, GPAT3, CLYBL, RSU1, SGTB, MYCT1, PGLS, CD2, TYROBP, ITGB3,
INF2, F2RL3, SHC1, FGA, ACTR1B, GNAI2, TSN, PLXNA2, CD36, HRG, CBFA2T2, ARPC1B, LIMS1, NID1, PHF1, EVI5, ALAD, TLN2, SH3BGRL, FYN, ALOX5, DAP, CAST, STOM, STK10,
TAOK1, KCTD18, GNA12
